# PIP(20:2(11Z,14Z)/18:2(9Z,12Z))

Organism: Homo sapiens
Source: Harmonizome dataset HMDB Metabolites of Enzymes
Set type: metabolite
Association: protein-metabolite associations by manual literature curation
Measurement: association by literature curation

Genes (80):
- ACAP1 (ArfGAP with coiled-coil, ankyrin repeat and PH domains 1)
- ASAP1 (ArfGAP with SH3 domain, ankyrin repeat and PH domain 1)
- ATP10A (ATPase phospholipid transporting 10A (putative))
- ATP10B (ATPase phospholipid transporting 10B (putative))
- ATP10D (ATPase phospholipid transporting 10D (putative))
- ATP11A (ATPase phospholipid transporting 11A)
- ATP11B (ATPase phospholipid transporting 11B (putative))
- ATP11C (ATPase phospholipid transporting 11C (ATP11C blood group))
- ATP8A1 (ATPase phospholipid transporting 8A1)
- ATP8A2 (ATPase phospholipid transporting 8A2)
- ATP8B1 (ATPase phospholipid transporting 8B1)
- ATP8B2 (ATPase phospholipid transporting 8B2)
- ATP8B3 (ATPase phospholipid transporting 8B3)
- ATP8B4 (ATPase phospholipid transporting 8B4 (putative))
- ATP9A (ATPase phospholipid transporting 9A)
- CAVIN2 (caveolae associated protein 2)
- INPP5D (inositol polyphosphate-5-phosphatase D)
- INPPL1 (inositol polyphosphate phosphatase like 1)
- PIGA (phosphatidylinositol glycan anchor biosynthesis class A)
- PIGB (phosphatidylinositol glycan anchor biosynthesis class B)
- PIGC (phosphatidylinositol glycan anchor biosynthesis class C)
- PIGF (phosphatidylinositol glycan anchor biosynthesis class F)
- PIGG (phosphatidylinositol glycan anchor biosynthesis class G (EMM blood group))
- PIGH (phosphatidylinositol glycan anchor biosynthesis class H)
- PIGL (phosphatidylinositol glycan anchor biosynthesis class L)
- PIGM (phosphatidylinositol glycan anchor biosynthesis class M)
- PIGN (phosphatidylinositol glycan anchor biosynthesis class N)
- PIGO (phosphatidylinositol glycan anchor biosynthesis class O)
- PIGQ (phosphatidylinositol glycan anchor biosynthesis class Q)
- PIGS (phosphatidylinositol glycan anchor biosynthesis class S)
- PIGT (phosphatidylinositol glycan anchor biosynthesis class T)
- PIGU (phosphatidylinositol glycan anchor biosynthesis class U)
- PIGV (phosphatidylinositol glycan anchor biosynthesis class V)
- PIGW (phosphatidylinositol glycan anchor biosynthesis class W)
- PIGX (phosphatidylinositol glycan anchor biosynthesis class X)
- PIGY (phosphatidylinositol glycan anchor biosynthesis class Y)
- PIGZ (phosphatidylinositol glycan anchor biosynthesis class Z (Gwada blood group))
- PIK3C3 (phosphatidylinositol 3-kinase catalytic subunit type 3)
- PIK3CA (phosphatidylinositol-4,5-bisphosphate 3-kinase catalytic subunit alpha)
- PIK3CB (phosphatidylinositol-4,5-bisphosphate 3-kinase catalytic subunit beta)
- PIK3CD (phosphatidylinositol-4,5-bisphosphate 3-kinase catalytic subunit delta)
- PIK3CG (phosphatidylinositol-4,5-bisphosphate 3-kinase catalytic subunit gamma)
- PIP4P1 (phosphatidylinositol-4,5-bisphosphate 4-phosphatase 1)
- PIP4P2 (phosphatidylinositol-4,5-bisphosphate 4-phosphatase 2)
- PISD (phosphatidylserine decarboxylase)
- PITPNA (phosphatidylinositol transfer protein alpha)
- PITPNB (phosphatidylinositol transfer protein beta)
- PITPNC1 (phosphatidylinositol transfer protein cytoplasmic 1)
- PITPNM1 (phosphatidylinositol transfer protein membrane associated 1)
- PITPNM2 (phosphatidylinositol transfer protein membrane associated 2)
- PITPNM3 (PITPNM family member 3)
- PLA1A (phospholipase A1 member A)
- PLCB1 (phospholipase C beta 1)
- PLCB2 (phospholipase C beta 2)
- PLCB3 (phospholipase C beta 3)
- PLCB4 (phospholipase C beta 4)
- PLCD1 (phospholipase C delta 1)
- PLCD3 (phospholipase C delta 3)
- PLCD4 (phospholipase C delta 4)
- PLCE1 (phospholipase C epsilon 1)
- PLCG1 (phospholipase C gamma 1)
- PLCG2 (phospholipase C gamma 2)
- PLCH1 (phospholipase C eta 1)
- PLCH2 (phospholipase C eta 2)
- PLCXD1 (phosphatidylinositol specific phospholipase C X domain containing 1)
- PLCXD2 (phosphatidylinositol specific phospholipase C X domain containing 2)
- PLCXD3 (phosphatidylinositol specific phospholipase C X domain containing 3)
- PLCZ1 (phospholipase C zeta 1)
- PLEKHA8 (pleckstrin homology domain containing A8)
- PLSCR1 (phospholipid scramblase 1)
- PLSCR2 (phospholipid scramblase 2)
- PLSCR3 (phospholipid scramblase 3)
- PLSCR4 (phospholipid scramblase 4)
- PLSCR5 (phospholipid scramblase family member 5)
- PLTP (phospholipid transfer protein)
- PREX1 (phosphatidylinositol-3,4,5-trisphosphate dependent Rac exchange factor 1)
- PTDSS1 (phosphatidylserine synthase 1)
- PTDSS2 (phosphatidylserine synthase 2)
- PTEN (phosphatase and tensin homolog)
- TPTE2 (transmembrane phosphoinositide 3-phosphatase and tensin homolog 2)

Link: http://www.hmdb.ca/metabolites/HMDB10004
